peroxidase activity
Saccharomyces cerevisiae S288C, Gene Ontology annotations

Catalysis of the reaction: a reduced substrate + ROOH = an oxidized substrate + ROH + H2O.

Identifier: GO:0004601
Synonyms: peroxidase reaction
Parent terms: is a antioxidant activity; is a oxidoreductase activity, acting on peroxide as acceptor
Child terms with annotated genes: catalase activity (2); cytochrome-c peroxidase activity (1); glutathione peroxidase activity (7); phospholipid-hydroperoxide glutathione peroxidase activity (3); peroxiredoxin activity (8)
Aspect: molecular function
Evidence codes: IBA biological aspect of ancestor; IEA electronic annotation

Genes annotated directly (4):
- HYR1 (peroxiredoxin HYR1): enables, IEA
- GPX1 (glutathione peroxidase GPX1): enables, IEA
- CCP1 (cytochrome-c peroxidase): enables, IEA; IBA
- GPX2 (glutathione peroxidase GPX2): enables, IEA

Further genes annotated to more specific terms (11):
GRX1, URE2, TSA1, PRX1, CTA1, GTT1, DOT5, TSA2, AHP1, GRX2, CTT1
